# transmembrane receptor protein tyrosine kinase activity

Organism: Arabidopsis thaliana
Source: Gene Ontology annotations
Aspect: molecular function
Evidence codes: IEA electronic annotation

Combining with a signal and transmitting the signal from one side of the membrane to the other to initiate a change in cell activity by catalysis of the reaction: ATP + a protein-L-tyrosine = ADP + a protein-L-tyrosine phosphate.

Genes annotated directly: enables, IEA (25):
AT5G59670, AT5G39000, HAE, AT1G52310, BRI1, AT5G38990, ANX1, AT5G61350, SERK4, ANX2, SERK1, AT3G21340, AT2G23200, HT1, AT5G59700, AT1G72180, HERK1, AT4G00300, XIP1, FER, AT2G41820, BAK1, AT2G21480, BRL3, SOBIR1

Identifier: GO:0004714
Parent terms: is a protein tyrosine kinase activity; is a transmembrane receptor protein kinase activity
